Organism: Macaca mulatta
Source: Gene Ontology annotations
Aspect: biological process
Evidence codes: IBA biological aspect of ancestor; IEA electronic annotation

Genes annotated directly (2):
- F6Y253: involved in, IBA
- TRIM32 (tripartite motif containing 32): involved in, IBA

Genes annotated directly: involved in, IEA (10):
- TRAF2 (TNF receptor associated factor 2)
- ADAM10 (ADAM metallopeptidase domain 10)
- CASP4 (caspase 4)
- ADAM17 (ADAM metallopeptidase domain 17)
- RIPK1 (receptor interacting serine/threonine kinase 1)
- UBE2K (ubiquitin conjugating enzyme E2 K)
- PRKN (parkin RBR E3 ubiquitin protein ligase)
- LAPTM5 (lysosomal protein transmembrane 5)
- MMP8 (matrix metallopeptidase 8)
- LOC720054 (heat shock 70 kDa protein 1A)

GO term: positive regulation of tumor necrosis factor-mediated signaling pathway
Any process that activates or increases the frequency, rate or extent of tumor necrosis factor-mediated signaling pathway.
Identifier: GO:1903265
Synonyms: positive regulation of tumor necrosis factor-mediated signalling pathway; up regulation of tumor necrosis factor-mediated signaling pathway; up regulation of tumor necrosis factor-mediated signalling pathway; up-regulation of tumor necrosis factor-mediated signaling pathway; up-regulation of tumor necrosis factor-mediated signalling pathway; upregulation of tumor necrosis factor-mediated signaling pathway
Parent terms: is a positive regulation of cytokine-mediated signaling pathway; is a regulation of tumor necrosis factor-mediated signaling pathway
Regulates: positively regulates tumor necrosis factor-mediated signaling pathway
